Organism: Danio rerio
Source: Alliance of Genome Resources curated wild-type expression
Aspect: zebrafish anatomy

Genes expressed here (2):
- angpt2b (angiopoietin 2b): (Adult, immunohistochemistry) PMID:16782017
- lyve1b: (Hatching:Long-pec, RNA in situ) PMID:20549745; (Larval:Protruding-mouth, RNA in situ) PMID:20549745

Further genes annotated to more specific terms (8):
mcamb, mmp2, mrc1a, nr2f2, nrp2a, prox1a, prox3, stab1

Structure: lymphatic system
The lymphatic system consists of blind-ended vessels, fluid and macromolecules collected  from interstitial tissue space that serve as a conduit for the development and transport of lymphoid cells.
Identifier: ZFA:0000385
Parent terms: is a anatomical system; part of cardiovascular system
Child terms with annotated genes: lymph vasculature (9)
